Organism: Homo sapiens
Source: DSigDB
Evidence: PubChem bioassay activity

Targets (10):
- AR (androgen receptor): Ratio Potency (uM) 3.01065 uM
- EGFR (epidermal growth factor receptor): 0.13 uM; None 0.17 uM; None 0.19 uM; None 0.22 uM
- ESR1 (estrogen receptor 1): Potency 23.9145 uM; Ratio Potency (uM) 25.3067 uM; Potency 29.8493 uM
- HSPB1 (heat shock protein family B (small) member 1): Ratio Potency (uM) 17.7787 uM
- MTOR (mechanistic target of rapamycin kinase): Potency 11.5305 uM
- NFE2L2 (NFE2 like bZIP transcription factor 2): Ratio Potency (uM) 2.66011 uM
- NR1H4 (nuclear receptor subfamily 1 group H member 4)
- NR3C1 (nuclear receptor subfamily 3 group C member 1): Potency 3.0107 uM
- TDP1 (tyrosyl-DNA phosphodiesterase 1): Potency 4.7318 uM; Potency 5.3091 uM
- YES1 (YES proto-oncogene 1, Src family tyrosine kinase): Potency 0.1729 uM

Compound: Canertinib
